clathrin-dependent synaptic vesicle endocytosis
Drosophila melanogaster, Gene Ontology annotations

Clathrin-dependent endocytosis of presynaptic membrane regions comprising synaptic vesicles' membrane constituents. This is a relatively slow process occurring in the range of tens of seconds.

Identifier: GO:0150007
Parent terms: is a intracellular transport; is a synaptic vesicle endocytosis; is a clathrin-dependent endocytosis; is a vesicle-mediated transport in synapse; part of synaptic vesicle recycling via endosome
Aspect: biological process
Evidence codes: IBA biological aspect of ancestor; IDA direct assay; IMP mutant phenotype

Genes annotated directly (7):
- Dap160 (Dynamin associated protein 160): involved in, IMP PMID:15260956; IBA
- EndoA (Endophilin A): involved in, IMP PMID:11927550; IMP PMID:11955450
- fwe (flower): involved in, IMP PMID:28414717
- lap (like-AP180): involved in, IMP PMID:9883738
- shi (shibire): involved in, IMP PMID:20704589
- Synj (Synaptojanin): involved in, IMP PMID:14622578
- Syt1 (Synaptotagmin 1): involved in, IDA PMID:16600855
